GATA2 (Homo sapiens): relations recorded in MSigDB transcription factor motif sets

GATA2 controls expression of ABCB6; ABHD8; ACTN1; AMOT; ANGPT1; ATXN7L2; BLCAP; CAPZA1; CDC27; CNNM1; CNOT3; CRMP1; DNAJB5; DNAJC27; DPF3; DPH5; DPYSL2; EIF4G1; FAM131A; FBXW11; FBXW7; FKBP2; FOXA2; FOXA3; GATA3.
GATA2 controls expression of GNAS; GPBP1; GREM1; GRID2; GRIK2; HDAC3; HNRNPL; HOXA10; HOXB6; HS6ST3; KCNB2; KLHL5; KPNB1; KRIT1; KTN1; LHX6; LMO3; LRP1; MAML3; MCTS1; MFF; MPV17; NCDN; NELFB; NEURL1.
GATA2 controls expression of NFIA; NXPH3; OAZ2; PAFAH1B1; PCYT2; PDGFRA; PDLIM4; PHF6; PHOX2B; PLXNC1; POLD4; POU3F1; PPOX; PPP2R2A; PRKD2; PTK7; RAB34; RAB3C; RBMS2; RBMS3; RELL2; REPS2; RPL8; SALL1; SHQ1.
GATA2 controls expression of SLC39A5; SLC8A3; SP3; SP7; SPEG; SPOP; SRRM1; SRSF2; ST7L; SYMPK; SYN1; SYNCRIP; TCF7L1; TFAP2D; TMEM196; TRA2A; TRIOBP; TTBK2; TUBA1B; UBE2H; UBTF; UBXN10; VASP; VEZF1; WNT5A.
GATA2 controls expression of YWHAE; ZNF335; ZNRF2.
GATA2 has its expression controlled by FOXO4; GTF3A; LEF1; LMO2; MYOD1; SRY; TCF3; ZEB1.